# sftpc

Organism: Homo sapiens
Source: Harmonizome dataset GeneRIF Biological Term Annotations
Set type: biological term
Association: gene-biological term associations from literature-supported statements describing functions of genes
Measurement: association by literature curation

surfactant protein C. This gene encodes the pulmonary-associated surfactant protein C (SPC), an extremely hydrophobic surfactant protein essential for lung function and homeostasis after birth. Pulmonary surfactant is a surface-active lipoprotein complex composed of 90% lipids and 10% proteins which include plasma proteins and apolipoproteins SPA, SPB, SPC and SPD. The surfactant is secreted by the alveolar cells of the lung and maintains the stability of pulmonary tissue by reducing the surface tension of fluids that coat the lung. Multiple mutations in this gene have been identified, which cause pulmonary surfactant metabolism dysfunction type 2, also called pulmonary alveolar proteinosis due to surfactant protein C deficiency, and are associated with interstitial lung disease in older infants, children, and adults. Alternatively spliced transcript variants encoding different protein isoforms have been identified.[provided by RefSeq, Feb 2010] (NCBI Entrez Gene Database, 6440)

Genes (3):
- ABCA3 (ATP binding cassette subfamily A member 3)
- ITM2B (integral membrane protein 2B)
- SFTPC (surfactant protein C)
